Structure: lower lip
Species: Mus musculus
Database: Alliance of Genome Resources curated wild-type expression
Identifier: EMAPA:17909
Parent terms: is a lip; part of lower jaw
Child terms with annotated genes: lower lip skin (9)
Aspect: anatomical structure

Genes expressed here (138):
- Adamts12 (ADAM metallopeptidase with thrombospondin type 1 motif 12): (TS23, RNA in situ) PMID:21267068
- Alb (albumin): (TS23, RNA in situ) PMID:21267068
- Aoc3 (amine oxidase, copper containing 3): (TS25, immunohistochemistry) PMID:18729210
- Apod (apolipoprotein D): (TS23, RNA in situ) PMID:21267068
- Aqp1 (aquaporin 1): (TS23, RNA in situ) PMID:21267068
- Arpp21 (cyclic AMP-regulated phosphoprotein, 21): (TS23, RNA in situ) PMID:21267068
- Atp6v1b1 (ATPase, H+ transporting, lysosomal V1 subunit B1): (TS23, RNA in situ) PMID:21267068
- Avpr1a (arginine vasopressin receptor 1A): (TS23, RNA in situ) PMID:21267068
- Bambi (BMP and activin membrane-bound inhibitor): (TS23, RNA in situ) PMID:21267068
- Begain (brain-enriched guanylate kinase-associated): (TS23, RNA in situ) PMID:21267068
- Bmp3 (bone morphogenetic protein 3): (TS23, RNA in situ) PMID:21267068
- Btbd3 (BTB domain containing 3): (TS23, RNA in situ) PMID:21267068
- Cacna1d (calcium channel, voltage-dependent, L type, alpha 1D subunit): (TS23, RNA in situ) PMID:21267068
- Cacna2d2 (calcium channel, voltage-dependent, alpha 2/delta subunit 2): (TS23, RNA in situ) PMID:21267068
- Cd248 (CD248 antigen, endosialin): (TS22, knock-in reporter) PMID:21402174
- Cd47 (CD47 antigen (Rh-related antigen, integrin-associated signal transducer)): (TS23, RNA in situ) PMID:21267068
- Cdh13 (cadherin 13): (TS23, RNA in situ) PMID:21267068
- Cdh2 (cadherin 2): (TS23, RNA in situ) PMID:21267068
- Cep83 (centrosomal protein 83): (TS23, RNA in situ) PMID:21267068
- Chrm2 (cholinergic receptor, muscarinic 2, cardiac): (TS23, RNA in situ) PMID:21267068
- Chst2 (carbohydrate sulfotransferase 2): (TS23, RNA in situ) PMID:21267068
- Cilp (cartilage intermediate layer protein, nucleotide pyrophosphohydrolase): (TS23, RNA in situ) PMID:21267068
- Clcf1 (cardiotrophin-like cytokine factor 1): (TS24, RNA in situ) PMID:15683542
- Cma1 (chymase 1, mast cell): (TS22, RNA in situ) PMID:16777228; (TS26, RNA in situ) PMID:16777228
- Corin (corin, serine peptidase): (TS23, RNA in situ) PMID:21267068
- Crabp2 (cellular retinoic acid binding protein II): (TS23, RNA in situ) PMID:21267068
- Crlf1 (cytokine receptor-like factor 1): (TS23, RNA in situ) PMID:21267068; (TS24, RNA in situ) PMID:15683542
- Cspg4 (chondroitin sulfate proteoglycan 4): (TS23, RNA in situ) PMID:21267068
- Ctnna2 (catenin alpha 2): (TS23, RNA in situ) PMID:21267068
- Cxcl12 (C-X-C motif chemokine ligand 12): (TS23, RNA in situ) PMID:21267068
- D16Ertd472e (DNA segment, Chr 16, ERATO Doi 472, expressed): (TS23, RNA in situ) PMID:21267068
- Dab1 (disabled 1): (TS23, RNA in situ) PMID:21267068
- Ddit4l (DNA-damage-inducible transcript 4-like): (TS23, RNA in situ) PMID:21267068
- Dhrs2 (dehydrogenase/reductase member 2): (TS23, RNA in situ) PMID:21267068
- Dipk1c (divergent protein kinase domain 1C): (TS23, RNA in situ) PMID:21267068
- Dpt (dermatopontin): (TS23, RNA in situ) PMID:21267068
- Egfl6 (EGF-like-domain, multiple 6): (TS23, RNA in situ) PMID:21267068
- Eln (elastin): (TS23, RNA in situ) PMID:21267068
- Emx2 (empty spiracles homeobox 2): (TS23, RNA in situ) PMID:21267068
- Entpd3 (ectonucleoside triphosphate diphosphohydrolase 3): (TS23, RNA in situ) PMID:21267068
- Epha3 (Eph receptor A3): (TS23, RNA in situ) PMID:21267068
- Epha7 (Eph receptor A7): (TS23, RNA in situ) PMID:21267068
- Fbln5 (fibulin 5): (TS23, RNA in situ) PMID:21267068
- Fbxo32 (F-box protein 32): (TS23, RNA in situ) PMID:21267068
- Fibin (fin bud initiation factor homolog (zebrafish)): (TS23, RNA in situ) PMID:21267068
- Fkbp1a (FK506 binding protein 1a): (TS23, RNA in situ) PMID:21267068
- Flrt3 (fibronectin leucine rich transmembrane protein 3): (TS23, RNA in situ) PMID:21267068
- Fndc1 (fibronectin type III domain containing 1): (TS23, RNA in situ) PMID:21267068
- Gdf10 (growth differentiation factor 10): (TS23, RNA in situ) PMID:21267068
- Gfra1 (glial cell line derived neurotrophic factor family receptor alpha 1): (TS23, RNA in situ) PMID:21267068
- Glce (glucuronyl C5-epimerase): (TS23, RNA in situ) PMID:21267068
- Glis3 (GLIS family zinc finger 3): (TS23, RNA in situ) PMID:21267068
- Gpc1 (glypican 1): (TS23, RNA in situ) PMID:21267068
- Gpx7 (glutathione peroxidase 7): (TS23, RNA in situ) PMID:21267068
- Gucy1b1 (guanylate cyclase 1, soluble, beta 1): (TS23, RNA in situ) PMID:21267068
- Hand2 (heart and neural crest derivatives expressed 2): (TS23, RNA in situ) PMID:21267068
- Hpgd (hydroxyprostaglandin dehydrogenase 15 (NAD)): (TS23, RNA in situ) PMID:21267068
- Hsd17b4 (hydroxysteroid (17-beta) dehydrogenase 4): (TS23, RNA in situ) PMID:21267068
- Ifitm1 (interferon induced transmembrane protein 1): (TS23, RNA in situ) PMID:21267068
- Igsf10 (immunoglobulin superfamily, member 10): (TS23, RNA in situ) PMID:21267068
- Il33 (interleukin 33): (TS23, RNA in situ) PMID:21267068
- Irs2 (insulin receptor substrate 2): (TS23, RNA in situ) PMID:21267068
- Itga8 (integrin alpha 8): (TS23, RNA in situ) PMID:21267068
- Ivns1abp (influenza virus NS1A binding protein): (TS23, RNA in situ) PMID:21267068
- Jtb (jumping translocation breakpoint): (TS21, RNA in situ) PMID:41155247
- Kera (keratocan): (TS23, RNA in situ) PMID:21267068
- Lama4 (laminin, alpha 4): (TS23, RNA in situ) PMID:21267068
- Lef1 (lymphoid enhancer binding factor 1): (TS22, RNA in situ) PMID:8223271
- Lmcd1 (LIM and cysteine-rich domains 1): (TS23, RNA in situ) PMID:21267068
- Loricrin (loricrin cornified envelope precursor protein): (TS21, RNA in situ) PMID:41155247
- Lrrc32 (leucine rich repeat containing 32): (TS22, RNA in situ) PMID:8840187
- Lrrn1 (leucine rich repeat protein 1, neuronal): (TS23, RNA in situ) PMID:21267068
- Lrrn3 (leucine rich repeat protein 3, neuronal): (TS23, RNA in situ) PMID:21267068
- Lrrtm3 (leucine rich repeat transmembrane neuronal 3): (TS23, RNA in situ) PMID:21267068
- Man1a (mannosidase 1, alpha): (TS23, RNA in situ) PMID:21267068
- Mef2c (myocyte enhancer factor 2C): (TS23, RNA in situ) PMID:21267068
- Met (met proto-oncogene, receptor tyrosine kinase): (TS23, RNA in situ) PMID:21267068
- Mir181a-1 (microRNA 181a-1): (TS23, RNA in situ) PMID:21267068
- Mir181a-2 (microRNA 181a-2): (TS23, RNA in situ) PMID:21267068
- Mir721 (microRNA 721): (TS23, RNA in situ) PMID:21267068
- Nbl1 (NBL1, DAN family BMP antagonist): (TS23, RNA in situ) PMID:21267068
- Nefm (neurofilament, medium polypeptide): (TS23, RNA in situ) PMID:21267068
- Nfatc2 (nuclear factor of activated T cells, cytoplasmic, calcineurin dependent 2): (TS23, RNA in situ) PMID:21267068
- Nr2f2 (nuclear receptor subfamily 2, group F, member 2): (TS23, RNA in situ) PMID:21267068
- Nsd2 (nuclear receptor binding SET domain protein 2): (TS21, RNA in situ) PMID:9618163
- Osr1 (odd-skipped related transcription factor 1): (TS23, RNA in situ) PMID:21267068
- Pam (peptidylglycine alpha-amidating monooxygenase): (TS23, RNA in situ) PMID:21267068
- Pamr1 (peptidase domain containing associated with muscle regeneration 1): (TS23, RNA in situ) PMID:21267068
- Pax3 (paired box 3): (TS23, RNA in situ) PMID:21267068
- Pde3a (phosphodiesterase 3A, cGMP inhibited): (TS23, RNA in situ) PMID:21267068
- Pitx1 (paired-like homeodomain transcription factor 1): (TS23, RNA in situ) PMID:21267068
- Plk2 (polo like kinase 2): (TS23, RNA in situ) PMID:21267068
- Plpp3 (phospholipid phosphatase 3): (TS23, RNA in situ) PMID:21267068
- Pou3f3 (POU domain, class 3, transcription factor 3): (TS23, RNA in situ) PMID:21267068
- Psd (pleckstrin and Sec7 domain containing): (TS23, RNA in situ) PMID:21267068
- Rab13 (RAB13, member RAS oncogene family): (TS21, RNA in situ) PMID:41155247
- Rab27a (RAB27A, member RAS oncogene family): (TS23, RNA in situ) PMID:21267068
- Rdh10 (retinol dehydrogenase 10 (all-trans)): (TS23, RNA in situ) PMID:21267068
- Rgs16 (regulator of G-protein signaling 16): (TS23, RNA in situ) PMID:21267068
- Robo1 (roundabout guidance receptor 1): (TS23, RNA in situ) PMID:21267068
- Rspo2 (R-spondin 2): (TS23, RNA in situ) PMID:21267068
- S100a1 (S100 calcium binding protein A1): (TS21, RNA in situ) PMID:41155247
- S100a10 (S100 calcium binding protein A10 (calpactin)): (TS23, RNA in situ) PMID:21267068; (TS21, RNA in situ) PMID:41155247
- S1pr3 (sphingosine-1-phosphate receptor 3): (TS22, RNA in situ) PMID:11443127
- Sall3 (spalt like transcription factor 3): (TS23, RNA in situ) PMID:21267068
- Serpine2 (serine (or cysteine) peptidase inhibitor, clade E, member 2): (TS23, RNA in situ) PMID:21267068
- Sgk1 (serum/glucocorticoid regulated kinase 1): (TS23, RNA in situ) PMID:21267068
- Slc24a3 (solute carrier family 24 (sodium/potassium/calcium exchanger), member 3): (TS23, RNA in situ) PMID:21267068
- Slc26a7 (solute carrier family 26, member 7): (TS23, RNA in situ) PMID:21267068
- Slc38a7 (solute carrier family 38, member 7): (TS23, RNA in situ) PMID:21267068
- Slc44a5 (solute carrier family 44, member 5): (TS23, RNA in situ) PMID:21267068
- Slc6a2 (solute carrier family 6 (neurotransmitter transporter, noradrenalin), member 2): (TS23, RNA in situ) PMID:21267068
- Slit3 (slit guidance ligand 3): (TS21, RNA in situ) PMID:10349621
- Snap25 (synaptosomal-associated protein 25): (TS23, RNA in situ) PMID:21267068
- Sned1 (sushi, nidogen and EGF-like domains 1): (TS23, RNA in situ) PMID:21267068
- Sostdc1 (sclerostin domain containing 1): (TS23, RNA in situ) PMID:21267068
- Stmn2 (stathmin-like 2): (TS23, RNA in situ) PMID:21267068
- Svep1 (sushi, von Willebrand factor type A, EGF and pentraxin domain containing 1): (TS23, RNA in situ) PMID:21267068
- Syt13 (synaptotagmin XIII): (TS23, RNA in situ) PMID:21267068
- Tac1 (tachykinin 1): (TS23, RNA in situ) PMID:7545574
- Tbx18 (T-box18): (TS23, RNA in situ) PMID:21267068
- Tcf7 (transcription factor 7, T cell specific): (TS21, RNA in situ) PMID:8223271
- Tcf7l2 (transcription factor 7 like 2, T cell specific, HMG box): (TS23, RNA in situ) PMID:21267068
- Thbs1 (thrombospondin 1): (TS23, RNA in situ) PMID:21267068
- Thsd4 (thrombospondin, type I, domain containing 4): (TS23, RNA in situ) PMID:21267068
- Tle2 (transducin-like enhancer of split 2): (TS23, RNA in situ) PMID:21267068
- Tmem26 (transmembrane protein 26): (TS23, RNA in situ) PMID:21267068
- Tnc (tenascin C): (TS23, RNA in situ) PMID:21267068
- Tnfrsf21 (tumor necrosis factor receptor superfamily, member 21): (TS23, RNA in situ) PMID:21267068
- Tox (thymocyte selection-associated high mobility group box): (TS23, RNA in situ) PMID:21267068
- Tpsab1 (tryptase alpha/beta 1): (TS22, RNA in situ) PMID:16777228; (TS26, RNA in situ) PMID:16777228
- Tpsb2 (tryptase beta 2): (TS22, RNA in situ) PMID:16777228; (TS26, RNA in situ) PMID:16777228
- Trps1 (transcriptional repressor GATA binding 1): (TS23, RNA in situ) PMID:21267068
- Unc5b (unc-5 netrin receptor B): (TS23, RNA in situ) PMID:21267068
- Unc5c (unc-5 netrin receptor C): (TS23, RNA in situ) PMID:21267068
- Vsx2 (visual system homeobox 2): (TS22, RNA in situ) PMID:7914735
- Wls (wntless WNT ligand secretion mediator): (TS21, RNA in situ) PMID:20549736; (TS21, immunohistochemistry) PMID:20549736
- Zeb2 (zinc finger E-box binding homeobox 2): (TS23, RNA in situ) PMID:21267068

Further genes annotated to more specific terms (7):
Casp14, Foxd3, Krt10, Krt14, Krtap13, Nkx2-5, Sox10
